Organism: Homo sapiens
Source: DGIdb

Targets (5):
- ABCB1 (ATP binding cassette subfamily B member 1): NCI
- APOE (apolipoprotein E): NCI
- CYP2D6 (cytochrome P450 family 2 subfamily D member 6 (gene/pseudogene)): NCI
- NOS1 (nitric oxide synthase 1): NCI
- THBD (thrombomodulin): NCI

Compound: GINKGO BILOBA EXTRACT
